# threonine transport

Organism: Pseudomonas aeruginosa PAO1
Source: Gene Ontology annotations
Aspect: biological process
Evidence codes: IEA electronic annotation

The directed movement of threonine, (2R*,3S*)-2-amino-3-hydroxybutanoic acid, into, out of or within a cell, or between cells, by means of some agent such as a transporter or pore.

Genes annotated directly (2):
- PA1360 (hypothetical protein): involved in, IEA
- PA2042 (serine/threonine transporter SstT): involved in, IEA

Identifier: GO:0015826
Parent terms: is a neutral amino acid transport; is a carboxylic acid transport; is a nitrogen compound transport
